# Brain Ependymoma

Organism: Homo sapiens
Source: Harmonizome dataset DisGeNET Gene-Disease Associations
Set type: disease
Association: gene-disease associations curated from genetic association studies
Measurement: genetic association by data aggregation from genome-wide association and other genetic association studies

Genes (8):
BEX1, EGFR, NEFL, PDGFRA, SULT4A1, TNC, TP53, YAP1

Link: https://www.disgenet.org/browser/0/1/0/C4723619
